Set: GOBP_ESTROGEN_RECEPTOR_SIGNALING_PATHWAY
Species: Homo sapiens
Database: MSigDB 2026.2.Hs, GO biological process
Description: estrogen receptor signaling pathway
Exact source: GO:0030520

Members (52):
- AR (androgen receptor)
- BRCA1 (BRCA1 DNA repair associated)
- CARM1 (coactivator associated arginine methyltransferase 1)
- CCDC62 (coiled-coil domain containing 62)
- CDK12 (cyclin dependent kinase 12)
- CNOT1 (CCR4-NOT transcription complex subunit 1)
- CNOT2 (CCR4-NOT transcription complex subunit 2)
- CNOT9 (CCR4-NOT transcription complex subunit 9)
- DDRGK1 (DDRGK domain containing 1)
- DDX17 (DEAD-box helicase 17)
- DDX5 (DEAD-box helicase 5)
- DDX54 (DEAD-box helicase 54)
- DEFA1 (defensin alpha 1)
- DEFA1B (defensin alpha 1B)
- DEFA3 (defensin alpha 3)
- DNAAF4 (dynein axonemal assembly factor 4)
- EGLN2 (egl-9 family hypoxia inducible factor 2)
- ESR1 (estrogen receptor 1)
- ESR2 (estrogen receptor 2)
- FOXA1 (forkhead box A1)
- GPER1 (G protein-coupled estrogen receptor 1)
- HDAC1 (histone deacetylase 1)
- HDAC2 (histone deacetylase 2)
- HDAC6 (histone deacetylase 6)
- ISL1 (ISL LIM homeobox 1)
- KANK2 (KN motif and ankyrin repeat domains 2)
- KMT2D (lysine methyltransferase 2D)
- LATS1 (large tumor suppressor kinase 1)
- LBH (LBH regulator of Wnt signaling pathway)
- NCOA1 (nuclear receptor coactivator 1)
- NCOA4 (nuclear receptor coactivator 4)
- PADI2 (peptidyl arginine deiminase 2)
- PAGR1 (PAXIP1 associated glutamate rich protein 1)
- PAK1 (p21 (RAC1) activated kinase 1)
- PARP1 (poly(ADP-ribose) polymerase 1)
- POU4F2 (POU class 4 homeobox 2)
- PPARGC1B (PPARG coactivator 1 beta)
- RBFOX2 (RNA binding fox-1 homolog 2)
- SAFB (scaffold attachment factor B)
- SRARP (steroid receptor associated and regulated protein)
- STRN3 (striatin 3)
- TADA3 (transcriptional adaptor 3)
- TP63 (tumor protein p63)
- TRIP4 (thyroid hormone receptor interactor 4)
- UBA5 (ubiquitin like modifier activating enzyme 5)
- UFL1 (UFM1 specific ligase 1)
- UFM1 (ubiquitin fold modifier 1)
- UFSP2 (UFM1 specific peptidase 2)
- VPS11 (VPS11 core subunit of CORVET and HOPS complexes)
- VPS18 (VPS18 core subunit of CORVET and HOPS complexes)
- WBP2 (WW domain binding protein 2)
- ZNF366 (zinc finger protein 366)
